GO term: activation of blood coagulation via clotting cascade
Species: Homo sapiens
Database: Gene Ontology annotations
Description: Any process that initiates the clotting cascade of blood coagulation, a cascade of plasma enzymes that is triggered following damage to blood vessels, leading to formation of a clot.
Identifier: GO:0002543
Synonyms: activation of clotting cascade
Parent terms: is a positive regulation of blood coagulation; part of acute inflammatory response
Aspect: biological process
Evidence codes: IDA direct assay; IMP mutant phenotype; NAS non-traceable author statement

Genes annotated directly (3):
- F3 (coagulation factor III, tissue factor): involved in, IDA PMID:17469850; NAS PMID:18640965
- F7 (coagulation factor VII): involved in, NAS PMID:18640965
- ANO6 (anoctamin 6): involved in, IMP PMID:21107324

Complexes and other annotated entities (1):
- Coagulation factor VIIa - tissue factor complex: involved in, NAS PMID:18640965
